Adult onset sensorineural hearing impairment
Homo sapiens, Human Phenotype Ontology gene annotations

The presence of sensorineural deafness with late onset.

Identifier: HP:0008615
Synonyms: Late sensorineural hearing loss; Sensorineural deafness, late-onset
Parent terms: is a Sensorineural hearing impairment

Genes with this phenotype in their diseases (5):
- DGUOK (deoxyguanosine kinase): Adult-onset multiple mitochondrial DNA deletion syndrome due to DGUOK deficiency (ORPHA:329314, frequent)
- DKK1 (dickkopf Wnt signaling pathway inhibitor 1): Arnold-Chiari malformation type I (ORPHA:268882, occasional)
- GJB6 (gap junction protein beta 6): autosomal dominant nonsyndromic hearing loss 3B (OMIM:612643)
- ERCC6 (ERCC excision repair 6, chromatin remodeling factor): Cockayne syndrome type 3 (ORPHA:90324, frequent)
- ERCC8 (ERCC excision repair 8, CSA ubiquitin ligase complex subunit): Cockayne syndrome type 3 (ORPHA:90324, frequent)
